# negative regulation of JNK cascade

Organism: Canis lupus familiaris
Source: Gene Ontology annotations
Aspect: biological process
Evidence codes: IBA biological aspect of ancestor; IEA electronic annotation

Any process that stops, prevents, or reduces the frequency, rate or extent of signal transduction mediated by the JNK cascade.

Genes annotated directly: involved in, IEA (11):
- AIDA (axin interactor, dorsalization associated)
- CYLD (CYLD lysine 63 deubiquitinase)
- F2RL1 (F2R like trypsin receptor 1)
- FKTN (fukutin)
- GPS2 (G protein pathway suppressor 2)
- HDAC3 (histone deacetylase 3)
- ITCH (itchy E3 ubiquitin protein ligase)
- MEN1 (menin 1)
- NCOR1 (nuclear receptor corepressor 1)
- PRMT1 (protein arginine methyltransferase 1)
- RGS2 (regulator of G protein signaling 2)

Genes annotated directly: involved in, IBA; IEA (4):
DACT1 DUSP10 DUSP3 KLHL31

Identifier: GO:0046329
Synonyms: down regulation of JNK cascade; down-regulation of JNK cascade; downregulation of JNK cascade
Parent terms: is a negative regulation of MAPK cascade; is a regulation of JNK cascade
Regulates: negatively regulates JNK cascade
Child terms with annotated genes: negative regulation of JUN kinase activity (1)
